Organism: Saccharomyces cerevisiae S288C
Source: Gene Ontology annotations
Aspect: molecular function
Evidence codes: IBA biological aspect of ancestor; IDA direct assay; IEA electronic annotation; IGI genetic interaction; IMP mutant phenotype; IPI physical interaction

Genes annotated directly (15):
- RAP1 (DNA-binding transcription factor RAP1): enables, IDA PMID:18195009
- NCB2 (negative cofactor 2 transcription regulator complex subunit NCB2): contributes to, IPI with SPT15 (has input SPT15) PMID:9096360
- RRN11 (Rrn11p): enables, IDA PMID:8702872; IPI with SPT15 (has input SPT15) PMID:8702872
- TAF1 (histone acetyltransferase): enables, IDA PMID:11677244; IEA; IBA
- BUR6 (negative cofactor 2 transcription regulator complex subunit BUR6): contributes to, IPI with SPT15 (has input SPT15) PMID:9096360
- MED8 (RNA polymerase II mediator complex subunit MED8): enables, IDA PMID:16964259
- TOA2 (transcription initiation factor IIA subunit gamma): contributes to, IDA PMID:7604282 | enables, IPI with SPT15, TOA1 PMID:8610010; IBA
- TOA1 (transcription initiation factor IIA large subunit): contributes to, IDA PMID:10567590; IGI with SPT15 PMID:10567590; IDA PMID:7604282 | enables, IPI with SPT15, TOA2 PMID:8610010
- BRF1 (transcription factor TFIIIB subunit BRF1): enables, IDA (has input SPT15) PMID:15190063; IEA
- SUA7 (transcription factor SUA7): enables, IDA PMID:10464320; IMP PMID:10464320; IDA PMID:15888545; IPI with SPT15 (has input SPT15) PMID:15888545; 2 more
- MOT1 (DNA-binding ATPase): enables, IPI with SPT15 (has input SPT15) PMID:8083216; IEA
- SPT8 (SAGA complex subunit SPT8): enables, IDA PMID:15132995; IMP PMID:9858534
- RRN7 (Rrn7p): enables, IDA PMID:8702872; IPI with SPT15 (has input SPT15) PMID:8702872
- TAF12 (Taf12p): enables, IDA PMID:10751405; IBA
- RRN9 (Rrn9p): enables, IDA PMID:9632758; IMP PMID:9632758; IPI with SPT15 (has input SPT15) PMID:9632758

GO term: TBP-class protein binding
Binding to a member of the class of TATA-binding proteins (TBP), including any of the TBP-related factors (TRFs).
Identifier: GO:0017025
Parent terms: is a general transcription initiation factor binding
